Gene set: MRPS18B
Species: Homo sapiens
Database: Enrichr library huMAP
Set type: proteins that physically interact with the named protein or belong to its complex
Resource: http://proteincomplexes.org/

Genes (10):
- MRPS28 (mitochondrial ribosomal protein S28)
- MRPS33 (mitochondrial ribosomal protein S33)
- MRPS9 (mitochondrial ribosomal protein S9)
- MRPS35 (mitochondrial ribosomal protein S35)
- MRPS22 (mitochondrial ribosomal protein S22)
- MRPS21 (mitochondrial ribosomal protein S21)
- MRPS25 (mitochondrial ribosomal protein S25)
- MRPS27 (mitochondrial ribosomal protein S27)
- MRPS7 (mitochondrial ribosomal protein S7)
- DAP3 (death associated protein 3)
